EPO (Homo sapiens): relations recorded in curated interaction databases

EPO interacts with B4GALT5 (BioGRID) [PMID 33961781]; B4GALT6 (BioGRID) [PMID 33961781]; CFTR (IntAct) [PMID 35156780]; DOK2 (IntAct) [PMID 17353931]; EP300 (BioGRID) [PMID 21988832]; EPHB4 (IntAct) [PMID 26481148]; EPOR (BIND/IntAct/DIP/BioGRID/HPRD) [PMID 8662939, 9030560, 9774108, 9808045, 10318834, 10388848 and 4 more]; GINM1 (IntAct/BioGRID) [PMID 28514442]; HIF1A (BIND/BioGRID) [PMID 11306706, 11532856, 15674338]; KIAA0319L (BioGRID) [PMID 33961781]; MAN1A1 (BioGRID) [PMID 33961781]; PTPRS (BioGRID) [PMID 33961781]; RB1 (BIND) [PMID 15674338]; S100A2 (BioGRID) [PMID 35053268]; S100A6 (BioGRID) [PMID 35053268]; S100P (BioGRID) [PMID 35053268]; USF2 (BioGRID) [PMID 23991099].
EPO is in a complex with EPOR (CORUM) [PMID 9774108, 15561601, 15752978].